# mitochondrial encephalomyopathy

Organism: Homo sapiens
Source: Rat Genome Database disease ontology annotations
Evidence codes: EXP inferred from experiment; IAGP association of genotype and phenotype; ISO sequence orthology

A heterogenous group of disorders characterized by alterations of mitochondrial metabolism that result in muscle and nervous system dysfunction. These are often multisystemic and vary considerably in age at onset (usually in the first or second decade of life), distribution of affected muscles, severity, and course. (From Adams et al., Principles of Neurology, 6th ed, pp984-5)

Genes annotated directly (19):
- COQ7 (coenzyme Q7, hydroxylase): ISO PMID:23255162
- DNM1L (dynamin 1L): EXP from CTD PMID:17460227
- FBXL4 (F-box and leucine rich repeat protein 4): IAGP from ClinVar PMID:23993194
- FOXRED1 (FAD dependent oxidoreductase domain containing 1): EXP from CTD PMID:20858599
- MFF (mitochondrial fission factor): IAGP from ClinVar
- MT-CYB (mitochondrially encoded cytochrome b): IAGP from ClinVar PMID:11047755
- MT-TL1 (mitochondrially encoded tRNA leucine 1 (UUA/G)): EXP from CTD PMID:17018649; IAGP from ClinVar PMID:31965079
- MT-TL2 (mitochondrially encoded tRNA leucine 2 (CUN)): IAGP from ClinVar PMID:10332036
- MT-TR (mitochondrially encoded tRNA arginine): IAGP from ClinVar; IAGP from ClinVar PMID:19809478
- MT-TW (mitochondrially encoded tRNA tryptophan): IAGP from ClinVar PMID:18337306; IAGP from ClinVar PMID:19809478
- MTFMT (mitochondrial methionyl-tRNA formyltransferase): IAGP from ClinVar PMID:21907147
- MTRFR (mitochondrial translation release factor in rescue): EXP from CTD PMID:20598281
- NDUFS2 (NADH:ubiquinone oxidoreductase core subunit S2): EXP from CTD PMID:14729820
- NDUFV2 (NADH:ubiquinone oxidoreductase core subunit V2): EXP from CTD PMID:14729820
- POLG (DNA polymerase gamma, catalytic subunit): IAGP PMID:12825077
- SCO2 (synthesis of cytochrome C oxidase 2): EXP from CTD PMID:16326995
- SLIRP (SRA stem-loop interacting RNA binding protein): IAGP from ClinVar
- TMEM70 (transmembrane protein 70): EXP from CTD PMID:18953340
- TYMP (thymidine phosphorylase): IAGP PMID:9924029

Further genes annotated to more specific terms (49):
MT-CO1, COA6, MT-TP, IL1A, SUCLA2, MT-ND5, MT-ND1, MT-TM, RCBTB2, OPA1, TH, LOC130067862, NCAPH2, MT-TH, MT-CO2, MT-TS2, MT-ATP6, MT-TD, MT-TV, MT-ND3, MT-TG, SOD1, MT-ND4, MT-TI, MT-TF,
MT-TN, IL1B, MT-TS1, POLGARF, COA5, NDUFS1, MT-TK, RRM2B, AQP4, MT-ND6, MT-TC, MT-CO3, AIFM1, MT-TE, COX15, MT-TY, LOC130067861, MT-TT, POLRMT, MT-TA, MT-TQ, SOD2, ECHS1, TIMM50

Identifier: DOID:890
Synonyms: mitochondrial encephalomyopathies
Parent terms: is a mitochondrial myopathy; is a Metabolic Brain Diseases
Child terms with annotated genes: COX deficiency, infantile mitochondrial myopathy (4); mitochondrial complex V (ATP synthase) deficiency nuclear type 2 (1); Alpers-Huttenlocher syndrome (4); mitochondrial DNA depletion syndrome 5 (2); mitochondrial DNA depletion syndrome 8A (8); mitochondrial DNA depletion syndrome 13 (1); mitochondrial DNA depletion syndrome 14 (1); combined oxidative phosphorylation deficiency 7 (1); combined oxidative phosphorylation deficiency 6 (1); MERRF Syndrome (12); MELAS syndrome (37); Mitochondrial Encephalopathy (10)
